Organism: Rattus norvegicus
Source: Alliance of Genome Resources disease annotations
Evidence codes: IEA electronic annotation

Associated genes (1):
- Elac2 (elaC ribonuclease Z 2): implicated via orthology, IEA based on TRZ1 (Sce)

Disease: infantile hypertrophic cardiomyopathy
A hypertrophic cardiomyopathy characterized by isolated hypertrophic cardiomyopathy and congestive heart failure that has material basis in mutation in the overlapping mitochondrial genes MTATP6 and MTATP8.
Identifier: DOID:0111753
Parent terms: is a hypertrophic cardiomyopathy
